Organism: Homo sapiens
Source: miEAA, miRTarBase mature

microRNAs (53):
hsa-let-7a-5p, hsa-miR-101-3p, hsa-miR-129-5p, hsa-miR-137-3p, hsa-miR-144-3p, hsa-miR-155-5p, hsa-miR-15a-5p, hsa-miR-15b-5p, hsa-miR-16-5p, hsa-miR-192-3p, hsa-miR-195-5p, hsa-miR-1976, hsa-miR-20a-5p, hsa-miR-21-5p, hsa-miR-23a-5p, hsa-miR-23b-5p, hsa-miR-3121-3p, hsa-miR-335-5p, hsa-miR-33a-3p, hsa-miR-3692-5p, hsa-miR-424-5p, hsa-miR-4279, hsa-miR-4438, hsa-miR-4722-3p, hsa-miR-4740-3p,
hsa-miR-484, hsa-miR-497-5p, hsa-miR-498-5p, hsa-miR-5089-5p, hsa-miR-513b-3p, hsa-miR-545-3p, hsa-miR-548at-5p, hsa-miR-5571-5p, hsa-miR-582-5p, hsa-miR-6071, hsa-miR-6079, hsa-miR-619-5p, hsa-miR-6504-3p, hsa-miR-6506-5p, hsa-miR-6507-5p, hsa-miR-671-5p, hsa-miR-6727-3p, hsa-miR-6747-3p, hsa-miR-6778-3p, hsa-miR-6782-3p, hsa-miR-6828-3p, hsa-miR-6828-5p, hsa-miR-6832-3p, hsa-miR-6834-3p, hsa-miR-6838-5p,
hsa-miR-7151-3p, hsa-miR-92a-3p, hsa-miR-93-3p

microRNA set: AGO4
